metabolite content decreased
Caenorhabditis elegans, WormBase phenotype annotations

Animals exhibit a decrease in the quantity of metabolites, small molecule products or intermediates required for the metabolic functioning of the cell or organism

Identifier: WBPhenotype:0002270
Parent terms: is a metabolic pathway variant

Genes whose perturbation gives this phenotype (12):
- amx-2 (monoamine oxidase): (allele) WBPaper00050796
- argn-1 (Arginase): (allele) WBPaper00059575
- B0019.5: (allele) WBPaper00050796
- B0213.24 (ncRNA): (RNAi) WBPaper00055179
- cyp-34A10 (CYtochrome P450 family): (RNAi) WBPaper00055179
- cyp-34A9 (CYtochrome P450 family): (RNAi) WBPaper00055179
- cyp-36A1 (putative cytochrome P450 CYP36A1): (RNAi) WBPaper00055179
- mrp-5 (Multidrug resistance-associated protein 5): (RNAi) WBPaper00053882
- nrps-1 (Fatty acid synthase): (allele) WBPaper00049938
- pks-1 (Fatty acid synthase): (allele) WBPaper00049938
- sams-1 (putative S-adenosylmethionine synthase 1): (RNAi) WBPaper00040386
- smd-1 (S-adenosylmethionine decarboxylase beta chain): (allele) WBPaper00035239
